Organism: Homo sapiens
Source: Harmonizome dataset Pathway Commons Protein-Protein Interactions
Set type: interacting protein
Association: protein-protein associations from low-throughput or high-throughput protein-protein interaction data
Measurement: association by data aggregation

Genes (8):
ZDHHC17, CCDC85B, OMP, LMO2, KRTAP4-12, PRKAR1A, UBC, MAGEA11

Gene set: BEX2
brain expressed X-linked 2. This gene belongs to the brain expressed X-linked gene family. The encoded protein interacts with the transcription factor LIM domain only 2 in a DNA-binding complex that recognizes the E-box element and promotes transcription. This gene has been found to be a tumor suppressor that is silenced in human glioma. In breast cancer cells, this gene product modulates apoptosis in response to estrogen and tamoxifen, and enhances the anti-proliferative effect of tamoxifen. Multiple transcript variants encoding different isoforms have been found for this gene. [provided by RefSeq, Dec 2009] (NCBI Entrez Gene Database, 84707)
Link: http://www.ncbi.nlm.nih.gov/gene/84707
